foetal
Homo sapiens, Harmonizome dataset GeneRIF Biological Term Annotations

Set type: biological term
Association: gene-biological term associations from literature-supported statements describing functions of genes
Measurement: association by literature curation

Genes (27):
- ACAN (aggrecan)
- ADAMTS13 (ADAM metallopeptidase with thrombospondin type 1 motif 13)
- BBS9 (Bardet-Biedl syndrome 9)
- BCL11A (BCL11 transcription factor A)
- C3 (complement C3)
- CRP (C-reactive protein)
- CSPG4 (chondroitin sulfate proteoglycan 4)
- DCC (DCC netrin 1 receptor)
- FAS (Fas cell surface death receptor)
- FBN1 (fibrillin 1)
- FLT3 (fms related receptor tyrosine kinase 3)
- GSTM1 (glutathione S-transferase mu 1)
- HNF4A (hepatocyte nuclear factor 4 alpha)
- HSPG2 (heparan sulfate proteoglycan 2)
- INS (insulin)
- MUC1 (mucin 1, cell surface associated)
- NTN1 (netrin 1)
- PDPN (podoplanin)
- PLAT (plasminogen activator, tissue type)
- PROCR (protein C receptor)
- SOX1 (SRY-box transcription factor 1)
- SOX2 (SRY-box transcription factor 2)
- SOX9 (SRY-box transcription factor 9)
- SRD5A2 (steroid 5 alpha-reductase 2)
- TMSB10 (thymosin beta 10)
- TMSB4X (thymosin beta 4 X-linked)
- UTRN (utrophin)
